Set: CIS-GOLGI NETWORK MEMBRANE
Species: Homo sapiens
Database: Enrichr library COMPARTMENTS Curated 2025
Set type: proteins located in a subcellular compartment
Resource: https://compartments.jensenlab.org/Search

Genes (11):
TMEM165, GPR108, PMEL, ERGIC2, BOK, RNF183, TRAPPC3L, VPS13B, HLA-G, TRAPPC3, ATP2C1
